# neurodevelopmental disorder with hypotonia, stereotypic hand movements, and impaired language

Organism: Caenorhabditis elegans
Source: Alliance of Genome Resources disease annotations
Evidence codes: IEA electronic annotation

An autosomal dominant intellectual developmental disorder that is characterized by global developmental delay with hypotonia, poor motor development with limited walking, impaired intellectual development with poor or absent speech, and behavioral abnormalities and that has material basis in an autosomal dominant mutation of the MEF2C gene on chromosome 5q14.3.

Associated genes (1):
- mef-2 (MEF2 transcription factor homolog): implicated via orthology, IEA based on MEF2C (Hsa)

Identifier: DOID:0070050
Synonyms: autosomal dominant mental retardation 20; INTELLECTUAL DISABILITY, STEREOTYPIC MOVEMENTS, EPILEPSY, AND/OR CEREBRAL MALFORMATIONS; MEF2C-related condition; MEF2C-related disorder; Mental retardation, stereotypic movements, epilepsy, and/or cerebral malformations; MRD20
Parent terms: is a autosomal dominant intellectual developmental disorder; is a epilepsy; is a stereotypic movement disorder; is a Muscle Hypotonia; is a speech disorder
